# mitotic spindle organization

Organism: Sus scrofa
Source: Gene Ontology annotations
Aspect: biological process
Evidence codes: IBA biological aspect of ancestor; IEA electronic annotation

A process that is carried out at the cellular level which results in the assembly, arrangement of constituent parts, or disassembly of the microtubule spindle during a mitotic cell cycle.

Genes annotated directly (1):
- AURKA (aurora kinase A): involved in, IEA; IBA

Genes annotated directly: involved in, IEA (18):
BCCIP CCDC66 CENPE CEP126 CFAP100 EML1 FAM110A GPSM2 MAP1S NDC80 NUDC RCC1 SBDS SPC25 TACC1 TACC2 TACC3 TBCE

Genes annotated directly: involved in, IBA (21):
- A0A287AFW9
- AURKB (aurora kinase B)
- BIRC5 (baculoviral IAP repeat containing 5)
- CENPH (centromere protein H)
- CEP57 (centrosomal protein 57)
- CEP57L1 (centrosomal protein 57 like 1)
- CKAP5 (cytoskeleton associated protein 5)
- DCTN2 (dynactin subunit 2)
- DCTN6 (dynactin subunit 6)
- DLGAP5 (DLG associated protein 5)
- F1SMH1
- KIF21B (kinesin family member 21B)
- KIF4A (kinesin family member 4A)
- NUF2 (NUF2 component of NDC80 kinetochore complex)
- PLK1 (polo like kinase 1)
- PLK3 (polo like kinase 3)
- PLK5 (polo like kinase 5 (inactive))
- PTPA (protein phosphatase 2 phosphatase activator)
- STIL (STIL centriolar assembly protein)
- TUBG2 (tubulin gamma 2)
- WDR62 (WD repeat domain 62)

Further genes annotated to more specific terms (33):
TPX2 CLASP1 KPNB1 PRICKLE1 SMC3 MZT1 ABRAXAS1 SMC1A KIFC1 ARHGEF10 ZNF207 RAB11A UHRF1 RACGAP1 ABRAXAS2 WRAP73 PRC1 CHEK2 VCP MAP10 KIF23 MISP SPAST MAP9 RANGRF
RHOA AFG2B STAG1 KIF11 KIF3B CEP192 CCDC61 SPICE1

Identifier: GO:0007052
Synonyms: mitotic spindle organisation; spindle organization and biogenesis during mitosis
Parent terms: is a spindle organization; is a microtubule cytoskeleton organization involved in mitosis
Child terms with annotated genes: mitotic spindle elongation (6); mitotic spindle disassembly (3); mitotic spindle assembly (34)
